Organism: Homo sapiens
Source: miEAA, GO Annotations indirect mature

microRNAs (3):
hsa-miR-744-5p, hsa-miR-484, hsa-miR-1180-3p

microRNA set: semicircular canal morphogenesis (GO:0048752)
